# MP_ABNORMAL_GLOMERULAR_CAPILLARY_ENDOTHELIUM_MORPHOLOGY

Organism: Mus musculus
Source: MSigDB 2026.2.Mm, Mammalian Phenotype Ontology

any structural anomaly of the thin, extremely flattened layer of cells that line the interior surface of glomerular capillaries and is densely perforated by large transcellular pores (aka fenestrae or fenestrations) that, unlike those of other fenestrated capillaries, are generally thought to lack diaphragms

Members (22):
- Apela (apelin receptor early endogenous ligand)
- Arhgdia (Rho GDP dissociation inhibitor alpha)
- Bcl2 (B cell leukemia/lymphoma 2)
- C3 (complement component 3)
- Cd151 (CD151 antigen)
- Cfh (complement component factor h)
- Clic5 (chloride intracellular channel 5)
- Crim1 (cysteine rich transmembrane BMP regulator 1)
- Emcn (endomucin)
- Fas (Fas cell surface death receptor)
- Fbln1 (fibulin 1)
- Foxc2 (forkhead box C2)
- Gdnf (glial cell line derived neurotrophic factor)
- Lama5 (laminin, alpha 5)
- Lmx1b (LIM homeobox transcription factor 1 beta)
- Magi2 (membrane associated guanylate kinase, WW and PDZ domain containing 2)
- Nos3 (nitric oxide synthase 3, endothelial cell)
- Notch2 (notch 2)
- Nphs2 (nephrosis 2, podocin)
- Rrm2b (ribonucleotide reductase M2 B (TP53 inducible))
- Stox1 (storkhead box 1)
- Vegfa (vascular endothelial growth factor A)

Exact source: MP:0011453
